Gene set: GOBP_NEGATIVE_REGULATION_OF_SYNAPTIC_TRANSMISSION_GABAERGIC
Species: Homo sapiens
Database: MSigDB 2026.2.Hs, GO biological process
Description: negative regulation of synaptic transmission, GABAergic
Exact source: GO:0032229

Members (10):
- ADORA1 (adenosine A1 receptor)
- CNR2 (cannabinoid receptor 2)
- GABRA4 (gamma-aminobutyric acid type A receptor subunit alpha4)
- GABRB1 (gamma-aminobutyric acid type A receptor subunit beta1)
- GABRB2 (gamma-aminobutyric acid type A receptor subunit beta2)
- GABRB3 (gamma-aminobutyric acid type A receptor subunit beta3)
- GABRG2 (gamma-aminobutyric acid type A receptor subunit gamma2)
- MDGA1 (MAM domain containing glycosylphosphatidylinositol anchor 1)
- NPY5R (neuropeptide Y receptor Y5)
- STXBP1 (syntaxin binding protein 1)
